Ylqf/yawg gtpases (YGTP)
Drosophila melanogaster, FlyBase gene groups

Identifier: FBgg0001566
Parent terms: subgroup of Gtpases (GTPASE)

Members (4):
Ns1, Ns2, Ns3, Ns4
